Organism: Mus musculus
Source: Alliance of Genome Resources disease annotations
Evidence codes: IEA electronic annotation

Associated genes (4):
- Slc22a12 (solute carrier family 22 (organic anion/cation transporter), member 12): implicated via orthology, IEA based on SLC22A12 (Hsa)
- Auh (AU RNA binding protein/enoyl-coenzyme A hydratase): implicated via orthology, IEA based on AUH (Hsa)
- Clcn5 (chloride channel, voltage-sensitive 5): implicated via orthology, IEA based on Clcn5 (Rno)
- Cldn16 (claudin 16): implicated via orthology, IEA based on CLDN16 (Hsa)

Further genes annotated to more specific terms (85):
Atp6v0a1, Atp6v0a2, Atp6v0a4, Atp6v1b1, Atp6v1b2, Avpr2, Bcs1l, Bsnd, Ca2, Camkmt, Clcn3, Clcn4, Clcnka, Clcnkb, Cldn19, Cnnm2, Ctns, Ctsb, Cul3, Cyp11b2, Dmp1, Egf, Ehhadh, Fam20c, Fgf2,
Fgf23, Fxyd2, Gatm, Gy, Hecw1, Hnf4a, Hnf4g, Hnrnpf, Itch, Kcnj1, Klhl3, Lrp2, Maged2, Ndufaf6, Nedd4, Nedd4l, Nherf1, Nherf2, Nherf4, Nr3c2, Ocrl, Pdzk1, Phex, Rhag, Rhbg,
Rhcg, Rhd, Rragd, Scnn1a, Scnn1b, Scnn1g, Slc12a1, Slc12a3, Slc16a12, Slc1a1, Slc34a1, Slc34a3, Slc36a2, Slc3a1, Slc4a1, Slc4a10, Slc4a11, Slc4a2, Slc4a3, Slc4a4, Slc4a5, Slc4a7, Slc4a8, Slc4a9, Slc5a2,
Slc6a19, Slc7a9, Stk39, Tcirg1, Whamm, Wnk1, Wnk2, Wnk3, Wnk4, Wwp2

Disease: renal tubular transport disease
Genetic defects in the selective or non-selective transport functions of the KIDNEY TUBULES.
Identifier: DOID:447
Synonyms: inborn renal tubular transport disorder; Kidney Tubular Transport, Inborn Error; Kidney Tubular Transport, Inborn Errors; Renal Tubular Transport Errors; renal tubular transport, inborn error; renal tubular transport, inborn errors
Parent terms: is a kidney disease; is a inherited metabolic disorder
Child terms with annotated genes: Gitelman syndrome (5); Liddle syndrome (8); Dent disease (4); renal hypomagnesemia 5 with ocular involvement (1); renal hypomagnesemia 4 (1); renal hypomagnesemia 6 (1); renal hypomagnesemia 2 (1); renal hypomagnesemia 7, with or without dilated cardiomyopathy (1); hypophosphatemic nephrolithiasis/osteoporosis 2 (4); Donnai-Barrow syndrome (1); X-linked nephrolithiasis type I (1); nephrogenic syndrome of inappropriate antidiuresis (1); iminoglycinuria (1); oculocerebrorenal syndrome (2); Fanconi syndrome (9); renal tubular acidosis (23); Bartter disease (6); pseudohypoaldosteronism (11); Renal Aminoacidurias (6); Familial Hypophosphatemia (9); renal glycosuria (3)
